NRN1L (Homo sapiens): relations recorded in MSigDB transcription factor motif sets

NRN1L has its expression controlled by EBF2; FOXF2; FOXO1; FOXO3; FOXO4; HSF1; JUN; MAFG; NFE2; NFE2L2; SRY; TBP.